# sigma1

Organism: Homo sapiens
Source: Harmonizome dataset GeneRIF Biological Term Annotations
Set type: biological term
Association: gene-biological term associations from literature-supported statements describing functions of genes
Measurement: association by literature curation

Genes (9):
GRIN2A, GRIN1, ELMOD3, KCNH2, ELMOD1, ELMOD2, SIGMAR1, F11R, ASIC1
